Organism: Homo sapiens
Source: ChEA3 tissue library, liver
Content: genes co-expressed with the factor in samples of this tissue

Co-expressed genes (300):
SLC35D1 ACACB NNT ENTPD5 DHTKD1 A1CF CYP4F3 ST6GAL1 GGCX ABCB11 GPLD1 ABAT XDH AR HSD17B4 LIPG EHHADH RAPH1 DENND11 ABCG8 ACOX1 MYORG KLHDC10 GNE MASP1
ABCA6 KIAA1671 RALGAPA2 F9 CGNL1 APOL6 CYP8B1 CYP4V2 NUGGC SORBS1 BHMT2 PAH CYP4A11 LRRC3 MTMR4 C6 SLC38A4 SLC16A2 MAT1A ATP2B2 WWP1 SEPSECS KCND3 FMO4 SARDH
ALDH5A1 ACSM2A ZKSCAN1 DMGDH ACSM2B ACADSB SLC22A25 SLC6A1 PHLPP1 C1RL PAIP2B ABCC9 CPN2 SFXN5 GC PBLD ABCC6 IQGAP2 PDE3B CFH C8B SLC27A2 CECR2 MOGAT2 LONP2
DBT MIA2 SORL1 RXRA SORBS2 MMUT ACSL1 SLC30A10 BAAT DPYS MTMR10 GPAM SHMT1 XYLB HNF4A H6PD ALDH8A1 SIK2 PIPOX BDH1 SLC25A13 PIK3R1 ALDH6A1 OGDHL MYO1B
F11 FMO3 SERINC5 MCCC2 TMT1A SAR1B LPA KNG1 KLKB1 ACBD5 SLC41A2 PCCA HAO1 SLCO2B1 CLPX GYS2 FAM47E TTC39C MTARC2 AC005336.4 ACOX2 C1S CYP4A22 SOWAHB SETD7
RAD54L2 SLC31A1 APBA1 PSD4 GATM VWA8 ABCB4 C1R PNPO SRD5A1 PER3 HMGCS2 CLMN TRIM66 ITIH4 SLC2A2 ADH6 PGM1 PSD3 TFR2 F5 SEC14L2 CYP2C8 IVD DCAF11
RP5-966M1.6 ABCA5 DDI2 SERPINC1 CPS1 MPDZ SCP2 IFNLR1 NHSL1 NR1H4 AQP9 GLYATL1 SLC46A3 NHLRC2 CYP2J2 HSD17B6 SS18L1 PRG4 ITIH1 MEGF9 GHR TSHZ1 FAM149A FMR1 CYP2C9
NDUFS1 HOMER2 AOX1 GFRA1 TTPAL CD302 CDH23 MIA3 C8A CP ADGRA3 SMIM14 SERPIND1 APOF LPAL2 PIK3C2G IYD MBL2 SLC10A1 ABCA8 NADK2 INSR LPIN2 AASS CUX2
HJV MAF ABCG5 ADHFE1 SULT1A1 SALL1 TAPT1 SGK2 GRAMD1C CYP4F2 UPB1 SLC22A7 KLF12 PTPN3 C2 EPHX2 TTC38 NR1I2 DCAF8 EPB41L5 PEX19 PHAF1 ZCCHC2 PDE8A SLC47A1
CAT BHMT DBH CTSO ENPEP SERPING1 MAOB KMO ZDHHC23 SORD CLCN5 THRB RANBP10 MTCYBP21 ACADL TTPA GCKR FAM8A1 NDRG2 SLC22A1 TEF MTHFD1 IFNAR1 DEPDC5 PLG
C4A DMRTA1 ACSM5 HRG AZGP1P1 ACO1 TMEM192 HSDL2 ALDH4A1 WDR72 ZHX3 HOGA1 ACAD10 INHBC ABCA9 USF3 MTTP SHPK CYP2C18 SLC23A2 CYP4F11 LARGE1 GLS2 EPM2A TMEM170B
GNAO1 CBS PFKFB1 SUCLG2 CFAP57 AZGP1P2 DNAJC16 CTD-2299I21.1 DTX3L ATP11C C2orf72 UROC1 ITCH ARG1 PANK1 SUOX IGF1 ALDH1L1 PPP1R3B IL6R CYP27A1 CFI RP11-359I18.1 LRP6 ECHDC2

Transcription factor: PPARA (peroxisome proliferator activated receptor alpha)
